protein tyrosine phosphatase activity (GO:0004725)
Saccharomyces cerevisiae, YeastEnrichr library GO Molecular Function 2018

Set type: genes annotated to a Gene Ontology molecular function

Genes (17):
- ARR2 (Arr2p)
- CDC14 (phosphoprotein phosphatase CDC14)
- LTP1 (tyrosine protein phosphatase LTP1)
- MIH1 (putative tyrosine protein phosphatase MIH1)
- OCA1 (putative tyrosine protein phosphatase OCA1)
- OCA2 (Oca2p)
- OCA4 (Oca4p)
- OCA6 (protein-tyrosine-phosphatase)
- PTP1 (tyrosine protein phosphatase PTP1)
- PTP2 (tyrosine protein phosphatase PTP2)
- PTP3 (tyrosine protein phosphatase PTP3)
- SDP1 (mitogen-activated protein kinase tyrosine protein phosphatase SDP1)
- SIW14 (putative tyrosine protein phosphatase SIW14)
- SSU72 (RNA polymerase II subunit A C-terminal domain phosphatase)
- YCH1 (phosphatase YCH1)
- YER134C (Mg-dependent acid phosphatase)
- YVH1 (tyrosine protein phosphatase YVH1)
